Organism: Danio rerio
Source: Gene Ontology annotations
Aspect: biological process
Evidence codes: IMP mutant phenotype

Genes annotated directly (1):
- s1pr2 (sphingosine-1-phosphate receptor 2): acts upstream of or within, IMP PMID:24176858

Further genes annotated to more specific terms (1):
- lrp5 (low density lipoprotein receptor-related protein 5)

GO term: anterior lateral line neuromast development
The process whose specific outcome is the progression of the anterior lateral line neuromast over time, from its formation to the mature structure. The neuromast is the sensory receptor of the anterior lateral line system and is composed of a population of sensory hair cells, and nonsensory supporting cells and mantle cells. Neuromast are located superficially on the epithelium or in lateral line canals.
Identifier: GO:0048901
Parent terms: is a neuromast development; part of anterior lateral line development
Child terms with annotated genes: anterior lateral line neuromast hair cell differentiation (2)
